Compound: L-690,330
Species: Homo sapiens
Database: Probes & Drugs

Targets (4):
- MEN1 (menin 1): biochemical pActivity 4.4
- IMPA1 (inositol monophosphatase 1): biochemical pActivity 6.48
- KMT2A (lysine methyltransferase 2A): biochemical pActivity 4.4
- KDM4E (lysine demethylase 4E): biochemical pActivity 5.8
